Relations of Homo sapiens SEMA4B in curated interaction databases, through Pathway Commons

SEMA4B interacts with AEN (IntAct/BioGRID) [PMID 28514442]; AP3M1 (BioGRID) [PMID 33961781]; BRICD5 (BioGRID) [PMID 33961781]; C1orf54 (BioGRID) [PMID 33961781]; CFC1 (BioGRID) [PMID 33961781]; CPEB2 (BioGRID) [PMID 22157746]; CST9L (BioGRID) [PMID 33961781]; DARS2 (BioGRID) [PMID 35831314]; DCBLD2 (BioGRID) [PMID 17213806]; DNAJA3 (HPRD) [PMID 12118383]; DNAJB9 (BioGRID) [PMID 33961781]; DPEP2 (BioGRID) [PMID 33961781]; ECEL1 (BioGRID) [PMID 33961781]; EDN3 (BioGRID) [PMID 33961781]; ELSPBP1 (BioGRID) [PMID 33961781]; FBXO2 (BioGRID) [PMID 33961781]; FIBIN (BioGRID) [PMID 33961781]; GALK1 (BioGRID) [PMID 35831314]; HLA-DQA1 (BioGRID) [PMID 33961781]; LYPD4 (BioGRID) [PMID 33961781]; LYZL1 (BioGRID) [PMID 33961781]; MDM2 (HPRD) [PMID 18382127]; MKRN2 (BioGRID) [PMID 32460013]; NCR3 (BioGRID) [PMID 33961781]; NLGN1 (BioGRID) [PMID 33961781].
SEMA4B interacts with NLGN2 (BioGRID) [PMID 33961781]; PDCD2 (BioGRID) [PMID 33961781]; PDGFRA (BioGRID) [PMID 33961781]; PRG2 (BioGRID) [PMID 33961781]; PTCH1 (BioGRID) [PMID 33961781]; RFFL (HPRD) [PMID 18382127]; SDF2L1 (BioGRID) [PMID 33961781]; SEMA4A (BioGRID) [PMID 33961781]; SFTPC (BioGRID) [PMID 33961781]; SNCG (BioGRID) [PMID 35831314]; TDRD9 (BioGRID) [PMID 33961781]; TGOLN2 (BioGRID) [PMID 35696571]; TMEM106A (BioGRID) [PMID 33961781]; TOP3B (BioGRID) [PMID 35748872]; TP53 (HPRD) [PMID 18382127].